GO term: nucleolar chromatin
Species: Aspergillus nidulans FGSC A4
Database: Gene Ontology annotations
Description: The portion of nuclear chromatin associated with the nucleolus; includes the DNA encoding the ribosomal RNA.
Identifier: GO:0030874
Parent terms: is a chromatin; part of nuclear chromosome; part of nucleolus
Child terms with annotated genes: rDNA protrusion (1)
Aspect: cellular component
Evidence codes: IEA electronic annotation

Genes annotated directly (1):
- ANIA_05973 (serine/threonine protein kinase pkcB): is active in, IEA

Further genes annotated to more specific terms (1):
ANIA_06070
